Organism: Saccharomyces cerevisiae S288C
Source: Gene Ontology annotations
Aspect: cellular component
Evidence codes: IBA biological aspect of ancestor; IEA electronic annotation; IPI physical interaction; TAS traceable author statement

Genes annotated directly (3):
- POL32: part of, IPI PMID:31582849; TAS PMID:9745046
- POL3: part of, IPI PMID:31582849; TAS PMID:9745046; IBA; IEA
- POL31: part of, IPI PMID:31582849; TAS PMID:9745046; IBA; IEA

GO term: delta DNA polymerase complex
A multimeric DNA polymerase enzyme complex which differs in composition amongst species; in humans it is a heterotetramer of four subunits of approximately 125, 50, 68 and 12kDa, while in S. cerevisiae, it has three different subunits which form a heterotrimer, and the active enzyme is a dimer of this heterotrimer. Functions in DNA replication, mismatch repair and excision repair.
Identifier: GO:0043625
Synonyms: delta-DNA polymerase complex
Parent terms: is a DNA polymerase complex; is a nuclear protein-containing complex; part of nuclear replisome
